Organism: Mus musculus
Source: MSigDB 2026.2.Mm, Mammalian Phenotype Ontology

Members (19):
- Agtpbp1 (ATP/GTP binding protein 1)
- Als2 (alsin Rho guanine nucleotide exchange factor)
- Cacna2d2 (calcium channel, voltage-dependent, alpha 2/delta subunit 2)
- Cd86 (CD86 antigen)
- Cux2 (cut-like homeobox 2)
- Dock3 (dedicator of cyto-kinesis 3)
- Erbb2 (erb-b2 receptor tyrosine kinase 2)
- Erbb3 (erb-b2 receptor tyrosine kinase 3)
- Etv1 (ets variant 1)
- Gan (giant axonal neuropathy)
- Lama4 (laminin, alpha 4)
- Mdga2 (MAM domain containing glycosylphosphatidylinositol anchor 2)
- Nefh (neurofilament, heavy polypeptide)
- Nefl (neurofilament, light polypeptide)
- Nefm (neurofilament, medium polypeptide)
- Nrg1 (neuregulin 1)
- Psap (prosaposin)
- Scn8a (sodium channel, voltage-gated, type VIII, alpha)
- Sox10 (SRY (sex determining region Y)-box 10)

Gene list: MP_ABNORMAL_VENTRAL_SPINAL_ROOT_MORPHOLOGY
any structural anomaly of the anterior bundle of nerves emerging from the spinal cord to join with the posterior/dorsal nerve bundle at each spinal cord segment to form one of the 31 paired peripheral nerves
Exact source: MP:0003993
